# TG(18:3(6Z,9Z,12Z)/16:1(9Z)/20:2n6)

Organism: Homo sapiens
Source: Harmonizome dataset HMDB Metabolites of Enzymes
Set type: metabolite
Association: protein-metabolite associations by manual literature curation
Measurement: association by literature curation

Genes (34):
- APOA1 (apolipoprotein A1)
- APOA4 (apolipoprotein A4)
- APOA5 (apolipoprotein A5)
- APOB (apolipoprotein B)
- APOC3 (apolipoprotein C3)
- APOE (apolipoprotein E)
- CD36 (CD36 molecule (CD36 blood group))
- CEL (carboxyl ester lipase)
- CES1 (carboxylesterase 1)
- CETP (cholesteryl ester transfer protein)
- CPT1A (carnitine palmitoyltransferase 1A)
- CPT1B (carnitine palmitoyltransferase 1B)
- CPT2 (carnitine palmitoyltransferase 2)
- DGAT1 (diacylglycerol O-acyltransferase 1)
- DGAT2 (diacylglycerol O-acyltransferase 2)
- LIPA (lipase A, lysosomal acid type)
- LIPC (lipase C, hepatic type)
- LIPE (lipase E, hormone sensitive type)
- LIPF (lipase F, gastric type)
- LIPG (lipase G, endothelial type)
- LPL (lipoprotein lipase)
- MGLL (monoglyceride lipase)
- MOGAT1 (monoacylglycerol O-acyltransferase 1)
- MOGAT2 (monoacylglycerol O-acyltransferase 2)
- MOGAT3 (monoacylglycerol O-acyltransferase 3)
- MTTP (microsomal triglyceride transfer protein)
- P4HB (prolyl 4-hydroxylase subunit beta)
- PLB1 (phospholipase B1)
- PNLIP (pancreatic lipase)
- PNLIPRP1 (pancreatic lipase related protein 1)
- PNLIPRP2 (pancreatic lipase related protein 2 (gene/pseudogene))
- PNPLA3 (patatin like domain 3, 1-acylglycerol-3-phosphate O-acyltransferase)
- PNPLA4 (patatin like domain 4, phospholipase and triacylglycerol lipase)
- SLC27A1 (solute carrier family 27 member 1)

Link: http://www.hmdb.ca/metabolites/HMDB52958
